# neuronal cell body membrane

Organism: Xenopus tropicalis
Source: Gene Ontology annotations
Aspect: cellular component
Evidence codes: IBA biological aspect of ancestor

The plasma membrane of a neuron cell body - excludes the plasma membrane of cell projections such as axons and dendrites.

Genes annotated directly: is active in, IBA (8):
- amigo1 (adhesion molecule with Ig-like domain 1)
- cadm2 (cell adhesion molecule 2)
- kcnb1 (potassium channel, voltage gated Shab related subfamily B, member 1)
- kcnc1 (potassium channel, voltage gated Shaw related subfamily C, member 1)
- kcnc2 (potassium channel, voltage gated Shaw related subfamily C, member 2)
- kcnc4 (potassium channel, voltage gated Shaw related subfamily C, member 4)
- LOC100497714 (potassium voltage-gated channel subfamily C member 1)
- slc6a2 (solute carrier family 6 member 2)

Identifier: GO:0032809
Synonyms: neuron cell body membrane; neuronal cell soma membrane
Parent terms: is a cell body membrane; part of neuronal cell body
